Disease: Duane retraction syndrome 2
Species: Drosophila melanogaster
Database: Alliance of Genome Resources disease annotations
Description: A Duane retraction syndrome that has material basis in heterozygous mutation in the CHN1 gene on chromosome 2q31.
Identifier: DOID:0061028
Synonyms: CHN1-RELATED CONDITION; Duane retraction syndrome type 2; Duane syndrome type 2; DURS2
Parent terms: is a autosomal dominant disease; is a Duane retraction syndrome
Evidence codes: IEA electronic annotation

Associated genes (1):
- RhoGAP5A (Rho GTPase activating protein at 5A): implicated via orthology, IEA based on CHN1 (Hsa)
